Organism: Rattus norvegicus
Source: Rat Genome Database disease ontology annotations
Evidence codes: ISO sequence orthology

Genes annotated directly (1):
- Stk11 (serine/threonine kinase 11): ISO from ClinVar PMID:26845104

Further genes annotated to more specific terms (17):
Dmd, Syt13, Map2k1, Errfi1, Serpina10, Setd2, Slit2, Pmp22, Muc3a, Men1, Map2k2, Arid1a, Gstm1, Tgfbr2, Apc, Stat5b, Chd6

Disease: small intestine cancer
An intestinal cancer that is located in the small intestine.
Identifier: DOID:10154
Synonyms: malignant small intestine neoplasm
Parent terms: is a intestinal cancer
Child terms with annotated genes: small intestine carcinoid neuroendocrine tumor (8); duodenum cancer (2); small intestine lymphoma (2); small intestine carcinoma (6)
